GO term: bleb
Species: Canis lupus familiaris
Database: Gene Ontology annotations
Description: A cell extension caused by localized decoupling of the cytoskeleton from the plasma membrane and characterized by rapid formation, rounded shape, and scarcity of organelles within the protrusion. Blebs are formed during apoptosis and other cellular processes, including cell locomotion, cell division, and as a result of physical or chemical stresses.
Identifier: GO:0032059
Synonyms: plasma membrane bleb
Parent terms: is a plasma membrane bounded cell projection
Aspect: cellular component
Evidence codes: IEA electronic annotation

Genes annotated directly: located in, IEA (4):
PTPRC, ANLN, ROCK1, PANX1
